abnormal long bone epiphyseal plate proliferative zone
Mus musculus, Mouse Genome Informatics, Mammalian Phenotype annotations of single-gene genotypes

any anomaly of the germinal layer of the epiphyseal plate where cells are actively dividing as well as producing extracellular matrix

Identifier: MP:0003662
Parent terms: is a abnormal cartilage development; is a abnormal long bone epiphyseal plate morphology

Genes whose perturbation gives this phenotype (68):
- Acp5 (acid phosphatase 5, tartrate resistant): Acp5<tm1Ahdm>/Acp5<tm1Ahdm> PMID:8898228
- Adamts10 (ADAM metallopeptidase with thrombospondin type 1 motif 10): Adamts10<em1Cbal>/Adamts10<em1Cbal> PMID:30060141
- Adamtsl2 (ADAMTS-like 2): Adamtsl2<stb>/Adamtsl2<stb> PMID:5713631
- can (cartilage anomaly): can/can PMID:5548212
- Cant1 (calcium activated nucleotidase 1): Cant1<tm1.2Aros>/Cant1<tm1.2Aros> PMID:30439444
- Cav1 (caveolin 1, caveolae protein): Cav1<tm1Mls>/Cav1<tm1Mls> PMID:16995819
- cby (chubby): cby/cby PMID:3571949
- Chad (chondroadherin): Chad<tm1Gast>/Chad<tm1Gast> PMID:23755099
- Cilk1 (ciliogenesis associated kinase 1): Cilk1<tm1.1Zfu>/Cilk1<tm1.1Zfu> PMID:29098359
- Col10a1 (collagen, type X, alpha 1): Col10a1<tm1Bhr>/Col10a1<tm1Bhr> PMID:10811836
- Col11a1 (collagen, type XI, alpha 1): Col11a1<cho>/Col11a1<cho> PMID:4100752
- Col27a1 (collagen, type XXVII, alpha 1): Col27a1<tm1.1Rpbh>/Col27a1<tm1.1Rpbh> PMID:22206015; Col27a1<tm1.2Rpbh>/Col27a1<tm1.2Rpbh> PMID:22206015
- Col2a1 (collagen, type II, alpha 1): Col2a1<Rgsc413>/Col2a1<+> PMID:26545783; Col2a1<Rgsc856>/Col2a1<+> PMID:21538020; Col2a1<Rgsc856>/Col2a1<Rgsc856> PMID:21538020; 3 more
- Comp (cartilage oligomeric matrix protein): Comp<tm1Mbri>/Comp<tm1Mbri> PMID:17588960; Comp<tm1Mbri>/Comp<+> PMID:17588960; Comp<tm2.1Mbri>/Comp<+> PMID:22006726; 1 more
- Creb3l2 (cAMP responsive element binding protein 3-like 2): Creb3l2<tm1Kaim>/Creb3l2<tm1Kaim> PMID:19767744
- Csf1r (colony stimulating factor 1 receptor): Csf1r<tm1Ers>/Csf1r<tm1Ers> PMID:15312244
- Csgalnact1 (chondroitin sulfate N-acetylgalactosaminyltransferase 1): Csgalnact1<tm1.1Nari>/Csgalnact1<tm1.1Nari> PMID:21148564
- Evc (EvC ciliary complex subunit 1): Evc<tm1Jago>/Evc<tm1Jago> PMID:17660199
- Evc2 (EvC ciliary complex subunit 2): Evc2<tm1.1Vlrp>/Evc2<tm1.1Vlrp> PMID:23026747
- Ext1 (exostosin glycosyltransferase 1): Ext1<tm1Dews>/Ext1<+> PMID:15777636
- Fgf18 (fibroblast growth factor 18): Fgf18<tm1Dor>/Fgf18<tm1Dor> PMID:11937493
- Fgfr2 (fibroblast growth factor receptor 2): Fgfr2<tm3.1Cxd>/Fgfr2<+> PMID:18242159
- Fgfr3 (fibroblast growth factor receptor 3): Fgfr3<tm1Cxd>/Fgfr3<tm1Cxd> PMID:9887329; Fgfr3<tm2Wei>/Fgfr3<+> PMID:10200283; Fgfr3<tm1.1Iwa>/Fgfr3<+> PMID:11406607; 7 more
- Flnb (filamin, beta): Flnb<tm1Vshn>/Flnb<tm1Vshn> PMID:17510210
- Fos (Fos proto-oncogene, AP-1 transcription factor subunit): Fos<tm1Wag>/Fos<tm1Wag> PMID:1465144
- Galns (galactosamine (N-acetyl)-6-sulfatase): Galns<tm2(GALNS)Toma>/Galns<tm2(GALNS)Toma> PMID:16219627
- Ggt1 (gamma-glutamyltransferase 1): Ggt1<tm1Zuk>/Ggt1<tm1Zuk> PMID:12810527; Ggt1<dwg>/Ggt1<dwg> PMID:19760322
- Ghr (growth hormone receptor): Ghr<tm1Arge>/Ghr<tm1Arge> PMID:11133160
- Gpc6 (glypican 6): Gpc6<tm1Lex>/Gpc6<tm1Lex> PMID:28696225
- Hspg2 (perlecan (heparan sulfate proteoglycan 2)): Hspg2<tm1.1Rdgr>/Hspg2<tm1.1Rdgr> PMID:17213231
- Igf1 (insulin-like growth factor 1): Igf1<tm2Arge>/Igf1<tm2Arge> PMID:19033454; Igf1<tm1Arge>/Igf1<tm1Arge> PMID:11133160
- Ihh (Indian hedgehog): Ihh<tm1Amc>/Ihh<tm1Amc> PMID:10465785
- Irs1 (insulin receptor substrate 1): Irs1<tm1Tka>/Irs1<tm1Tka> PMID:14736890
- Kl (klotho): Kl<ecalc1>/Kl<ecalc1> PMID:25860694
- Lep (leptin): Lep<ob>/Lep<ob> PMID:16039170
- Ltbp3 (latent transforming growth factor beta binding protein 3): Ltbp3<tm1Bdvc>/Ltbp3<tm1Bdvc> PMID:11790802
- Matn3 (matrilin 3): Matn3<tm1Brd>/Matn3<tm1Brd> PMID:16877353; Matn3<tm1Mbri>/Matn3<tm1Mbri> PMID:17517694
- Mgp (matrix Gla protein): Mgp<tm1Kry>/Mgp<tm1Kry> PMID:9052783
- Mmp14 (matrix metallopeptidase 14 (membrane-inserted)): Mmp14<tm1Ktry>/Mmp14<tm1Ktry> PMID:10737763
- Nfix (nuclear factor I/X): Nfix<tm1Aes>/Nfix<tm1Aes> PMID:17353270
- Nppc (natriuretic peptide type C): Nppc<tm1Yog>/Nppc<tm1Yog> PMID:11259675; Nppc<lbab>/Nppc<lbab> PMID:22271248
- Npr2 (natriuretic peptide receptor 2): Npr2<cn>/Npr2<cn> PMID:5713631; Npr2<pwe>/Npr2<pwe> PMID:23065701
- Npr3 (natriuretic peptide receptor 3): Npr3<tm1Unc>/Npr3<tm1Unc> PMID:10377427
- ocd (osteochondrodystrophy): ocd/ocd PMID:2013688
- Opa3 (optic atrophy 3): Opa3<m1Votr>/Opa3<m1Votr> PMID:22869679
- pad (paddle): pad/pad PMID:7183705
- Papss2 (3'-phosphoadenosine 5'-phosphosulfate synthase 2): Papss2<bm>/Papss2<bm> PMID:5713631; Papss2<bm>/Papss2<bm> PMID:6151297; Papss2<bm>/Papss2<bm> PMID:67117; 1 more
- Phex (phosphate regulating endopeptidase homolog, X-linked): Phex<m1Jrt>/Y PMID:22573557
- Poc1a (POC1 centriolar protein A): Poc1a<cha>/Poc1a<cha> PMID:15177549
- Prkar1a (protein kinase, cAMP dependent regulatory, type I, alpha): Prkar1a<tm1.1Geno>/Prkar1a<+> PMID:27589370
- Pth1r (parathyroid hormone 1 receptor): Pth1r<tm1Hmk>/Pth1r<tm1Hmk> PMID:8662561
- Pthlh (parathyroid hormone-like peptide): Pthlh<tm1Hmk>/Pthlh<tm1Hmk> PMID:11994406; Pthlh<tm1Hmk>/Pthlh<tm1Hmk> PMID:8314082; Pthlh<tm2Ack>/Pthlh<tm2Ack> PMID:19091948; 1 more
- Ror2 (receptor tyrosine kinase-like orphan receptor 2): Ror2<tm1Gdy>/Ror2<tm1Gdy> PMID:10700181; Ror2<tm1Ymi>/Ror2<tm1Ymi> PMID:14745966
- Runx2 (runt related transcription factor 2): Runx2<tm1Kish>/Runx2<tm1Kish> PMID:10593408
- Scube2 (signal peptide, CUB domain, EGF-like 2): Scube2<tm1.1Rbya>/Scube2<tm1.1Rbya> PMID:25639508
- Slc10a7 (solute carrier family 10 (sodium/bile acid cotransporter family), member 7): Slc10a7<tm1a(EUCOMM)Hmgu>/Slc10a7<tm1a(EUCOMM)Hmgu> PMID:30082715
- Slc35a3 (solute carrier family 35 (UDP-N-acetylglucosamine (UDP-GlcNAc) transporter), member 3): Slc35a3<em1Tfric>/Slc35a3<em1Tfric> PMID:37053259
- Slc35d1 (solute carrier family 35 (UDP-glucuronic acid/UDP-N-acetylgalactosamine dual transporter), member D1): Slc35d1<tm1Hko>/Slc35d1<tm1Hko> PMID:17952091
- Slc39a13 (solute carrier family 39 (metal ion transporter), member 13): Slc39a13<tm1Thir>/Slc39a13<tm1Thir> PMID:18985159
- Smarcal1 (SNF2 related chromatin remodeling ATPase like 1): Smarcal1<tm1.1Cfbo>/Smarcal1<tm1.1Cfbo> PMID:22378147
- Socs2 (suppressor of cytokine signaling 2): Socs2<tm1Vem>/Socs2<tm1Vem> PMID:18803233
- Thra (thyroid hormone receptor alpha): Thra<tm1Syc>/Thra<+> PMID:16051666
- Thrb (thyroid hormone receptor beta): Thrb<tm1.1Syc>/Thrb<tm1.1Syc> PMID:12677005
- Tle4 (transducin-like enhancer of split 4): Tle4<tm1.2Dasw>/Tle4<tm1.2Dasw> PMID:25153823
- Tmem263 (transmembrane protein 263): Tmem263<em1Gww>/Tmem263<em1Gww> PMID:38241182
- Tnfsf11 (tumor necrosis factor (ligand) superfamily, member 11): Tnfsf11<tm1Ywc>/Tnfsf11<tm1Ywc> PMID:10984520
- Tshr (thyroid stimulating hormone receptor): Tshr<hyt>/Tshr<hyt> PMID:17932107
- Twsg1 (twisted gastrulation BMP signaling modulator 1): Twsg1<tm1Nosa>/Twsg1<tm1Nosa> PMID:12665593
